Organism: Caenorhabditis elegans
Source: Gene Ontology annotations
Aspect: biological process
Evidence codes: IBA biological aspect of ancestor; IMP mutant phenotype

Genes annotated directly (3):
- slx-1 (Structure-specific endonuclease subunit SLX1 homolog): involved in, IMP PMID:22927825
- spo-11 (DNA topoisomerase (ATP-hydrolyzing);Meiotic recombination protein spo-11): involved in, IMP PMID:22927825; IBA
- him-18 (SAP domain-containing protein): involved in, IMP PMID:22927825

Further genes annotated to more specific terms (2):
- him-6 (RecQ-like DNA helicase blm-1)
- smc-5 (Structural maintenance of chromosomes protein 5)

GO term: meiotic DNA double-strand break processing
The cell cycle process in which the 5' to 3' exonucleolytic resection of the DNA at the site of the break to form a 3' single-strand DNA overhang occurs. This takes place during meiosis.
Identifier: GO:0000706
Parent terms: is a DNA double-strand break processing; is a meiotic cell cycle process
Child terms with annotated genes: meiotic DNA double-strand break processing involved in reciprocal meiotic recombination (2)
